Phenotype: increased cell wall thickness at new end during vegetative growth
Species: Schizosaccharomyces pombe
Database: PomBase single-locus phenotype annotations
Description: A physical cellular phenotype observed in the vegetative growth phase of the life cycle in which the fungal-type cell wall is thicker than normal at the new end of the cell.
Identifier: FYPO:0003888
Synonyms: thickened cell wall at new end during vegetative growth
Parent terms: is a increased cell wall thickness during vegetative growth

Genes whose perturbation gives this phenotype (1):
- act1 (actin): cps8-188 (amino_acid_mutation, Not assayed or wild type, microscopy) PMID:10547441
